ethanol catabolic process
Rattus norvegicus, Gene Ontology annotations

The chemical reactions and pathways resulting in the breakdown of ethanol, CH3-CH2-OH, a colorless, water-miscible, flammable liquid produced by alcoholic fermentation.

Identifier: GO:0006068
Synonyms: ethanol breakdown; ethanol catabolism; ethanol degradation
Parent terms: is a ethanol metabolic process; is a primary alcohol catabolic process
Aspect: biological process
Evidence codes: IDA direct assay; IEA electronic annotation; ISO sequence orthology

Genes annotated directly (8):
- Adh7 (alcohol dehydrogenase 7 (class IV), mu or sigma polypeptide): acts upstream of or within, ISO
- Adh1c (alcohol dehydrogenase 1C (class I), gamma polypeptide): acts upstream of or within, ISO | involved in, ISO
- Sult1b1 (sulfotransferase family 1B member 1): involved in, ISO
- Sult2a1 (sulfotransferase family 2A member 1): involved in, ISO
- Aldh3b1 (aldehyde dehydrogenase 3 family, member B1): involved in, IEA
- Adh5 (alcohol dehydrogenase 5 (class III), chi polypeptide): involved in, IDA PMID:18207224
- Aldh1a7 (aldehyde dehydrogenase family 1, subfamily A7): involved in, IEA
- Sult1a1 (sulfotransferase family 1A member 1): involved in, ISO

Genes annotated directly: involved in, IEA; ISO (4):
Acss2, Aldh1b1, Aldh2, Sult1e1
